microRNA set: GO0048333 mesodermal cell differentiation
Species: Rattus norvegicus
Database: miEAA, miRWalk GO mature

microRNAs (1):
rno-miR-494-3p
